# Glycosaminoglycan degradation

Organism: Mus musculus
Source: miEAA, KEGG mature

microRNAs (54):
mmu-let-7b-5p, mmu-miR-105, mmu-miR-1199-5p, mmu-miR-129-1-3p, mmu-miR-129-2-3p, mmu-miR-129-5p, mmu-miR-136-5p, mmu-miR-150-5p, mmu-miR-15a-5p, mmu-miR-15b-5p, mmu-miR-16-5p, mmu-miR-181a-5p, mmu-miR-1896, mmu-miR-1907, mmu-miR-1930-5p, mmu-miR-195a-5p, mmu-miR-1962, mmu-miR-1971, mmu-miR-1981-5p, mmu-miR-26a-5p, mmu-miR-291a-3p, mmu-miR-294-3p, mmu-miR-295-3p, mmu-miR-302a-3p, mmu-miR-302b-3p,
mmu-miR-302d-3p, mmu-miR-3064-5p, mmu-miR-3074-5p, mmu-miR-3085-3p, mmu-miR-3093-5p, mmu-miR-3102-3p, mmu-miR-3110-5p, mmu-miR-320-3p, mmu-miR-322-5p, mmu-miR-324-3p, mmu-miR-329-3p, mmu-miR-340-5p, mmu-miR-3473c, mmu-miR-362-3p, mmu-miR-369-3p, mmu-miR-374c-5p, mmu-miR-425-5p, mmu-miR-466f-3p, mmu-miR-466i-3p, mmu-miR-466m-3p, mmu-miR-466o-3p, mmu-miR-485-5p, mmu-miR-497a-5p, mmu-miR-5101, mmu-miR-5125,
mmu-miR-5127, mmu-miR-539-5p, mmu-miR-706, mmu-miR-7b-5p
